potassium-transporting ATPase activity (GO:0008556)
Danio rerio, FishEnrichr library GO Molecular Function 2018

Set type: genes annotated to a Gene Ontology molecular function

Genes (12):
atp1a1a, atp1a1b, atp1a2a, atp1a3a, atp1b1a, atp1b1b, atp1b2a, atp1b2b, atp1b3a, atp1b3b, atp1b4, atp6v1e1b
